# mid larval lethal WBPhenotype:0000116

Organism: Caenorhabditis elegans
Source: WormEnrichr library Phenotypes WormBase 2018
Set type: genes associated with a phenotype

Genes (125):
- let-102
- let-405
- let-419
- let-647
- let-56
- let-722
- let-502 (Rho-associated protein kinase let-502)
- let-623
- let-272
- let-592
- let-637
- let-60 (Ras protein let-60)
- nuo-2 (NADH dehydrogenase)
- unc-11 (Phosphatidylinositol-binding clathrin assembly protein unc-11)
- let-422
- let-351
- let-322
- let-315
- chk-1 (Serine/threonine-protein kinase chk-1)
- let-325
- let-472
- let-442
- let-135
- let-642
- let-501
- let-583
- mars-1 (Methionine--tRNA ligase, cytoplasmic;tRNA-binding domain-containing protein)
- let-645
- let-353
- let-421
- let-765 (Protein strawberry notch homolog)
- let-414
- let-139
- aars-2 (Alanine--tRNA ligase, cytoplasmic)
- let-342
- let-275
- let-96
- let-402
- let-141
- let-345
- let-339
- let-344
- let-621
- lin-3 (EGF-like domain-containing protein;Protein lin-3)
- let-754 (Adenylate kinase)
- let-335
- let-619
- let-423
- let-149
- unc-70 (Spectrin beta chain)
- let-346
- let-70 (Ubiquitin-conjugating enzyme E2 2)
- let-91
- let-856
- let-609
- let-411
- let-334
- mct-6 (Major facilitator superfamily (MFS) profile domain-containing protein)
- hcp-6 (Condensin-2 complex subunit hcp-6)
- let-444
- let-308
- pst-1 (Adenosine 3'-phospho 5'-phosphosulfate transporter 1)
- let-117
- let-628
- let-539
- let-470
- let-72
- let-326
- let-363 (Target of rapamycin homolog)
- let-114
- let-374
- let-629
- let-155
- let-448
- let-132
- let-622
- let-586
- let-737
- let-852
- let-404
- let-535
- let-157
- let-579
- let-93
- ketn-1 (Kettin homolog)
- let-49 (Mediator of RNA polymerase II transcription subunit 7)
- let-437
- let-375
- let-111
- nhr-23 (Nuclear hormone receptor family member nhr-23)
- let-137
- let-401
- let-630 (Small ribosomal subunit protein mS39)
- vps-34 (Phosphatidylinositol 3-kinase catalytic subunit type 3)
- let-348
- let-398
- dhc-1 (Dynein heavy chain, cytoplasmic)
- lin-40 (DIOX_N domain-containing protein;ELM2 domain-containing protein)
- let-426
- let-652
- let-526 (ARID domain-containing protein)
- let-546
- let-651
- let-410
- let-337
- let-122
- let-356
- let-639
- let-406
- let-340
- sem-3
- let-142
- let-59
- ahcy-1 (Adenosylhomocysteinase)
- dbr-1 (Lariat debranching enzyme)
- let-454
- let-331
- lin-49 (Protein lin-49)
- let-338
- let-641
- let-307
- let-63
- let-459
- let-343
- let-119
